Nfatc2 (nuclear factor of activated T cells, cytoplasmic, calcineurin dependent 2)
Mus musculus, UniBind robust binding sites

Method: ChIP-seq peaks with a well-placed motif match, within 1000 bases of a transcription start site; from most of the collection's experiments

Genes with a site, most supported first (1281):
Tram1, Ly96, Lmbrd1, Mgat4a, Tsga10, Gm26805, Mrpl30, Mitd1, Cnot11, 1700066B17Rik, ENSMUSG00000102985, Il1r2, Poglut2, Bivm, Gm37863, Clk1, Gm29596, Abi2, Ino80d, Ino80dos, ENSMUSG00000086836, Gm24788, Pikfyve, Idh1, Ikzf2,
ENSMUSG00000094655, Ctdsp1, Ap1s3, Dock10, Slc16a14, Itm2c, Gpr55, Gigyf2, Ugt1a7c, 1700067G17Rik, Gm28199, Gpr35, Serpinb7, Rnu4atac, ENSMUSG00000107722, Ptpn4, Gm37954, Slc41a1, Rab29, Atp2b4, Chit1, Ppp1r12b, Ube2t, Cdc73, Pla2g4a,
Gm38238, Prdx6, ENSMUSG00000089353, Rcsd1, Uhmk1, 4930500M09Rik, Atf6, ENSMUSG00000053925, Fcgr4, Cfap126, Pfdn2, Nit1, Mir7683, Slamf7, Cd84, Slamf6, Ncstn, Copa, Slamf9, Or10aa1, Ahctf1, ENSMUSG00000073486, Itpkb, ENSMUSG00000055676, Gm37267,
Mir6904, Fbxo28, Rpl21-ps1, Gm37800, Traf3ip3, Gm32250, Mir29b-2, Mir29c, Ccdc170, Ipcef1, Adat2, Pex3, ENSMUSG00000110967, Rwdd1, Gm48045, Gm47485, ENSMUSG00000065870, Snord3a, Gm15198, Gm48065, Gm6983, Hace1, Gm49339, Lilrb4b, Lilrb4a,
Pldi, Pald1, 1110002J07Rik, Gm26576, Reep3, Gm49454, Egr2, ENSMUSG00000112619, Zwint, Gstt3, Gm20441, Sumo3, Ptbp1, E130317F20Rik, Pwwp3a, Tcf3, Ap3d1, Celf5, Chst11, Ttc41, Dram1, Arl1, Gm4925, Bltp3b, Tmpo,
Lta4h, Eea1, ENSMUSG00000112544, Zdhhc17, Gm48851, Rab21, ENSMUSG00000112301, Tmem19, Tspan8, Gm4065, Cand1, Gns, Xpot, Mir8104, Il23a, Esyt1, Gm29585, Or6c69b, 4921536K21Rik, Pes1, Ccdc117, Gm11998, Plek, Cnrip1, Ppp3r1,
C1d, Spred2, Rab1a, Aftph, Rtn4, ENSMUSG00000085090, Nudcd2, Hmmr, Ublcp1, Clint1, Havcr2, Ifi47, Mgat1, Ltc4s, Rmnd5b, Ube2b, Gm12204, Cdkl3, ENSMUSG00000093006, Skp1, Mir7671, Fnip1, Sh3bp5l, Zfp672, Nlrp3,
Cops3, Shmt1, Map2k3, Pigl, Ncor1, Trpv2, ENSMUSG00000087058, Polr2a, Chrnb1, Acap1, Gm12311, Slc16a13, Pelp1, Scimp, ENSMUSG00000105756, Mettl16, Srr, Smg6, Myo1c, Crk, Abr, Ssh2, Nek8, Tlcd1, Poldip2,
Vma12, Nlk, Nos2, ENSMUSG00000070354, Evi2a, Psmd11, Myo1d, Ccl7, Slfn5, Slfn8, Slfn2, Pex12, Ccl3, Dusp14, Ppm1d, Cltc, Mtmr4, Mir142b, Mir142, Nme1, Nme1-nme2, Spag9, Phb1, ENSMUSG00000085578, 4833417C18Rik,
Gm11537, Npepps, Gm11592, Cisd3, Pip4k2b, Mir8102, B230217C12Rik, Stard3, 1700003D09Rik, Nr1d1, Gm12359, Casc3, Odad4, Naglu, Vps25, Rnd2, Fmnl1, Gosr2, C130046K22Rik, ENSMUSG00000106014, Milr1, Polg2, 1810010H24Rik, ENSMUSG00000045065, Amz2,
ENSMUSG00000087259, Unc13d, Ubald2, Gm11739, ENSMUSG00000088529, Mir6516, Sec14l1, Socs3, P4hb, Qtgal, Dnmt3aos, Slc66a3, Gm25821, ENSMUSG00000113669, Gm47713, Sypl1, 4933406C10Rik, 9130015A21Rik, Agmo, Heatr5a, Nfkbia, Rps29, ENSMUSG00000099021, ENSMUSG00000105788, ENSMUSG00000106279,
Tmem229b, ENSMUSG00000097729, Susd6, Gm49654, ENSMUSG00000113052, ENSMUSG00000091942, Snw1, Gm18631, ENSMUSG00000086689, ENSMUSG00000093352, Gm10432, ENSMUSG00000097160, Ndufb1, Gm25203, Rin3, Tnfaip2, Btbd6, Gm30948, Ighv8-9, Zfp386, Macc1, Net1, Gm47507, Gm47514, Tbce,
Gm48017, Mplkip, Sugct, Gm11292, ENSMUSG00000113440, H4c1, H3c1, Gm47150, ENSMUSG00000114665, Mir5124a, Gcnt2, ENSMUSG00000114662, Gm48570, ENSMUSG00000114585, ENSMUSG00000100071, Tbc1d7, Cenpp, Nol8, Idnk, Gm48295, Tut7, ENSMUSG00000114354, Gm53045, Zfp708, Lpcat1,
Cast, ENSMUSG00000089940, Tmem167, Xrcc4, Spz1, A630019I02Rik, Gfm2, Nsa2, ENSMUSG00000114282, Adamts6, Shisal2b, ENSMUSG00000093334, Gapt, Ankrd55, Arl15, Ndufs4, Parp8, Nnt, ENSMUSG00000116207, Slc4a7, ENSMUSG00000114586, Oxsm, Gm47794, Samd8, ENSMUSG00000104183,
Anxa11, Prkcd, Dnah1, Gm49217, Dph3, Arhgap22, Ghitm, Cnih1, Gmfb, Gch1, Hnrnpc, Or10g1b, Traj47, Mrpl52, Zfhx2, Psme1, Cideb, Cryl1, Il17d, Phf11b, ENSMUSG00000099039, Gm18146, Mtmr9, Elp3, Nuggc,
ENSMUSG00000114621, ENSMUSG00000114446, Egr3, Rcbtb2, Gm17233, Lrch1, Gm4278, Gm49002, Rgcc, Mtrf1, Kbtbd7, Gm49199, ENSMUSG00000088971, Gm34589, Mir5130, Kctd12, Gm34643, Dnajc3, Mbnl2, Stk24, Prkaa1, ENSMUSG00000114998, Gm20957, Gm16311, Spef2,
Gm10389, Rai14, 4930556M19Rik, Npr3, Gm5144, Dap, Marchf6, Mtdh, 9430069I07Rik, Vps13b, Spag1, Rnf19a, Dcstamp, Gm49254, Trps1, Gm9920, Mtbp, Mrpl13, ENSMUSG00000097493, 4930402D18Rik, Sla, Ptk2, Gm49066, Plec, Rbfox2,
ENSMUSG00000068226, Gga1, Atf4, Sgsm3, Rangap1, Aco2, Phf5a, Srebf2, Ttll1, Parvb, Ppp6r2, Gm49437, ENSMUSG00000116506, ENSMUSG00000095635, Larp4, Acvr1b, Nr4a1, Eif4b, Soat2, Zfp740, Aaas, Gm36246, Sp1, Pcbp2, Gm15835,
Gm49451, Ciita, Litaf, Zc3h7a, Gm24927, Med15, Il1rap, Ccdc50, Gm26769, Stfa2l1, Cstdc4, Gm10913, Csta3, Csta2, ENSMUSG00000079595, Stfa2, ENSMUSG00000094139, Gm49652, Stfa3, Gm49662, Fbxo40, Pla1a, Atp6v1a, Naa50, Gtpbp8,
Nfkbiz, ENSMUSG00000116919, ENSMUSG00000097896, Crybg3, Rwdd2b, Mis18a, Synj1, Rcan1, Runx1, Prdm15, Snx9, Synj2, Tagap, Mpc1, Gm24867, ENSMUSG00000085705, Prss30, Rab11fip3, Atp6v0e, Trp53cor1, Mtch1, Gm36199, ENSMUSG00000117575, Pim1, Rab11b,
ENSMUSG00000090952, Brd2, Gm50336, H2-DMb1, H2-Ab1, H2-Eb1, ENSMUSG00000092415, ENSMUSG00000083522, Tsbp1, ENSMUSG00000082103, Tnf, Gm16181, Atp6v1g2, Nfkbil1, ENSMUSG00000092219, Dhx16, Ppp1r11, H2-M6-ps, Or5v1b, Or14j3, Supt3, Gm25008, Trem1, Gm9191, Kat2b,
Yju2, Gm16712, Crb3, Tnfsf14, Man2a1, Rab12, ENSMUSG00000097154, Gm50047, Ypel5, Lbh, Gm31645, Fam98a, Gm26124, Hnrnpll, Galm, Haao, Socs5, Gm22542, Crem, Gm7400, Map3k8, 4833419F23Rik, Gm50096, Gm34804, Mir1901,
ENSMUSG00000097440, Rmc1, Wdr36, Fam53c, Kdm3b, Hspa9, ENSMUSG00000118145, Sting1, Ankhd1, Fchsd1, Ndfip1, 1700044K03Rik, ENSMUSG00000086600, Cep120, Ndst1, Cd74, ENSMUSG00000118045, Mir122, ENSMUSG00000118101, Pmaip1, F830208F22Rik, ENSMUSG00000117888, Cpt1a, Rab1b, Gm31166,
Rela, Syvn1, Ehd1, Gm14963, Slc3a2, Snora57, 1810009A15Rik, Mir5136, Gm49416, B3gat3, Mta2, ENSMUSG00000114220, A430093F15Rik, Tmem109, Gm28935, Mpeg1, Anxa1, Zfand5, Gm50310, Pabir1, Dock8, Smarca2, Cstf2t, Gm29946, Gm50173,
Marchf5, Cpeb3, ENSMUSG00000089397, 1700122C19Rik, Cyp2c37, Cyp2c54, Pik3ap1, BC037704, Fbxw4, Nfkb2, 4833438C02Rik, 2310034G01Rik, Calhm2, ENSMUSG00000092966, Itprip, ENSMUSG00000097636, 4833407H14Rik, Ablim1, Gm50285, Eno4, Grk5, Dclre1c, Fam107b, ENSMUSG00000086430, Camk1d,
ENSMUSG00000118578, Trdmt1, Arl5b, Nsun6, Gm25147, ENSMUSG00000081619, 4930447M23Rik, Enkur, Thnsl1, Psd4, Slc2a6, Ralgds, Sptan1, Angptl2, ENSMUSG00000086904, Cntrl, Gm25081, ENSMUSG00000108210, Nr6a1, Zeb2, Zeb2os, ENSMUSG00000098566, Nr4a2, Tank, Ifih1,
Gm13616, Dhrs9, Ssb, Wipf1, Hnrnpa3, Gm24574, Sestd1, Itga4, Ube2l6, Slc43a3, Or4c15b, Or4c3, Cd82, Gm10804, ENSMUSG00000083009, ENSMUSG00000075020, Traf6, ENSMUSG00000065683, A930018P22Rik, Cstf3, Prrg4, Mettl15, Bmf, Ino80, Ehd4,
Snap23, Tmem62, ENSMUSG00000105465, Zscan29, Ppip5k1, Ell3, Eif3j1, ENSMUSG00000104603, Gm14009, Morrbid, Anapc1, Gm14029, Il1b, Sirpa, Ubox5, Fastkd5, Mavs, Rnf24, Pcna, ENSMUSG00000087377, Dstn, Cst7, Pygb, Gm23598, Fam110a,
Scrt2, Tm9sf4, 2310005A03Rik, Rbm39, Snhg17, ENSMUSG00000085129, ENSMUSG00000083436, Slc9a8, Zfp64, Cass4, Ctsz, Ppdpf, Zc2hc1a, Mir3092, Gpr160, Zmat3, Pik3ca, Zfp639, 5430434I15Rik, Hspa4l, ENSMUSG00000102715, Gm37170, Tsc22d2, Gpr171, ENSMUSG00000036381,
Gm24382, Slc33a1, ENSMUSG00000103513, Gm22279, 4931440P22Rik, Ccnl1, Gm37305, Mir15b, Mir16-2, Gm37256, Gask1b, ENSMUSG00000102191, Fhdc1, Fcrl1, Tmem79, Sema4a, Ssr2, Gon4l, Il6ra, Gm42809, Tpm3, Slc39a1, S100a4, S100a5, Mcl1,
Ciart, Otud7b, Fcgr1, Sec22b, Gm15999, Gm5544, Trim45, Gm42941, Csde1, ENSMUSG00000085754, Gm15471, Ptpn22, ENSMUSG00000084760, ENSMUSG00000104973, Lrig2, ENSMUSG00000105659, Ppm1j, Rhoc, Gm43329, ENSMUSG00000000562, Gm53046, Cd53, Eps8l3, Vav3, Gm26358,
Gm42994, Gm43354, Pla2g12a, Ints12, Gstcd, Tet2, Gm42567, Slc9b2, Ssx2ip, Cfap418, ENSMUSG00000106355, Ripk2, Parail, ENSMUSG00000087049, Akirin2, Mob3b, Tzmp1, Topors, Gm26049, Clta, Gne, Stra6l, Tex10, Susd1, Snx30,
Pole3, 4933430I17Rik, Tmem268, Tnfsf15, Tle1, C630043F03Rik, Rraga, Hacd4, ENSMUSG00000087659, Junos, 0610043K17Rik, Leprot, Cdkn2c, Dynlt4, Rnf220, Atp6v0b, Elovl1, Cdc20, Gm12862, Ppih, Gm12900, ENSMUSG00000087307, Inpp5b, Meaf6, Gm12932,
Thrap3, Gm25323, Phc2, Txlna, Pef1, Sesn2, Pigv, Gm37270, Cdc42, ENSMUSG00000101493, Hes3, Nadk, Ube2j2, Isg15, Wdr46-ps, Speer1c, Gm31831, Gm18830, Gm42660, Orc5, 6030443J06Rik, ENSMUSG00000106269, Mir671, Nub1, Rheb,
Prkag2, 2900005J15Rik, Gm43809, Rbks, Babam2, Gm43810, Depdc5, Nelfa, Gm43457, Cpeb2, Ube2k, Rhoh, Atp8a1, Gm5108, Atp10d, Gm43717, Tec, Gm42734, Cox18, Gm19619, Aff1, Hsd17b11, Nudt9, Mir5619, Gm43545,
ENSMUSG00000105826, Lrrc8d, Rps15a-ps5, Pole, Lrcol1, Tmem119, Oasl2, Mlec, Wsb2, Oas1c, Oas1b, Oas1a, ENSMUSG00000118628, Tmem116, Vps29, Rad9b, Kdm2b, AI480526, Gm15747, Gm42907, Cdk2ap1, Rilpl2, Ccdc92, Gm23245, Rabgef1,
Tmem248, Gm6598, Bcl7b, Lrwd1, Alkbh4, Fis1, Plod3, Znhit1, Ap1s1, Mospd3, ENSMUSG00000105408, ENSMUSG00000029720, Fbxo24, Lrch4, Agfg2, ENSMUSG00000106127, Gm42424, ENSMUSG00000084934, Gm15708, Ubl3, ENSMUSG00000106899, 4930505K14Rik, Gm15409, ENSMUSG00000108207, Uspl1,
Mm2pr, Gm43332, ENSMUSG00000097321, Ing3, Fam3c, Ndufa5, Asb15, Flnc, Irf5, Ahcyl2, ENSMUSG00000086854, Lncpint, Mtpn, Luc7l2, 8030453O22Rik, Prss2, Gm25283, Rny3, Zfp956, Zfp862-ps, Gimap8, Gimap6, Gimap5, Tra2a, Tax1bp1,
Gm43966, Creb5, Gm44114, Tnip3, Gm31520, Gm25436, Igkv14-111, Fabp1, Krcc1, Mir8112, Kdm3a, ENSMUSG00000108371, Usp39, Capg, Hk2, Mob1a, Actg2, Gm10445, ENSMUSG00000107926, Sfxn5, Nat8f4, 1600020E01Rik, Aak1, 2610306M01Rik, Rab43,
Gm44204, Eogt, Uba3, Bhlhe40, 0610040F04Rik, Rad18, H1f8, Adipor2, Gm44260, Pex26, Gm16556, C3ar1, Clec4a1, Clec4b1, Clec4e, Tnfrsf1a, ENSMUSG00000101191, Parp11, Clec2f, Clec12a, Klri2, Klra17, Dusp16, Emp1, Pik3c2g,
Tfpt, Prpf31, Ssc5d, U2af2, Gm45133, Epn1, Zfp444, Zfp28, Zfp954, Gm44697, Clcn4, Mir5620, Zfp110, C5ar2, Mypop, Gm23099, Apoe, Pvr, Zfp94, Zfp574, B9d2, Tgfb1, Fbl, ENSMUSG00000109015, Rps16,
ENSMUSG00000077711, Mrps12, Sars2, Sirt2, Nfkbib, Ggn, Zfp383, Cox7a1, Nfkbid, Ffar2, Fxyd5, Pepd, AI987944, Gm17102, Zfp715, Siglecf, Nkg7, Cd33, Siglece, Ctu1, ENSMUSG00000108783, Klk1b1, Klk1b9, Gm44756, Klk1b12-ps,
Nosip, Prrg2, Nucb1, Plekha4, ENSMUSG00000003271, ENSMUSG00000109602, ENSMUSG00000110060, Gm45737, Gm14377, Mrgprx3-ps, Gm29563, E2f8, Atp10a, Gm44752, Arrdc4, Chd2, Isg20, Polg, ENSMUSG00000108599, Mir9-3hg, ENSMUSG00000108616, Gm21057, Gm44851, Rps17, ENSMUSG00000093107,
2900076A07Rik, Mir1839, Whamm, ENSMUSG00000109341, Hikeshi, E230029C05Rik, Gm44860, Picalm, 2310010J17Rik, Capn5, Gm44507, Gm33882, Gm18943, Ucp2, Atg16l2, Il18bp, Trim12a, Gm15133, ENSMUSG00000052749, Tmem9b, 4930431P19Rik, Gm45819, Gm45515, Snord14a, Rps13,
Coq7, Lyrm1, Gm44745, Nsmce1, Tufm, Cln3, Apobr, Ypel3, ENSMUSG00000055323, Aldoa, Mylpf, Tbc1d10b, Fbxl19, Orai3, Hsd3b7, Tacc2, Abraxas2, Ptpre, ENSMUSG00000110115, Spef1l, Pgghg, Rnh1, Ap2a2, Krtap5-25, Tnfrsf22,
Mcoln1, Gm44776, Gm7461, Gm6410, ENSMUSG00000109291, 6820431F20Rik, Gm45237, Nsd3, ENSMUSG00000087981, Gm19164, Eif4ebp1, Tti2, Snord13, Gtf2e2, ENSMUSG00000049476, Rbpms, Dctn6, Gm8291, Cyp4v3, Spcs3, Fbxo8, Cep44, Sap30, ENSMUSG00000110289, Cope,
Ddx49, Isyna1, Gm45546, Noazfp, Tbc1d9, ENSMUSG00000074228, Elmod2, Gm18001, Zswim4, 1700051O22Rik, Adcy7, Brd7, Crnde, ENSMUSG00000109669, Ccl17, Got2, Ripor1, Thap11, Dpep2, Vps4a, Gm16208, Gm38042, Txnl4b, Dhx38, St3gal2,
Gm53030, Rfwd3, Zfp1, Syce1l, Gm37609, ENSMUSG00000110656, A530010L16Rik, Gm31718, ENSMUSG00000110562, Tmem123, Cep57, Bkgd, Zfp560, ENSMUSG00000110910, Icam1, Cdkn2d, Ilf3, Prkcsh, Odad3, Zfp809, Gm27201, Fli1, Hyls1, Gramd1b, A030010E16Rik,
Gm47204, Jaml, Gm47596, Il10ra, Pafah1b2, Ddx10, 4930550C14Rik, Acat1, Sh2d7, ENSMUSG00000087801, Ube2q2, Rcn2, Snx33, Prmt2ip, Gm47271, Myo9a, Senp8, ENSMUSG00000088743, ENSMUSG00000111232, Aph1c, Gm17098, Rab8b, Mir3109, Polr2m, Tcf12,
Rfx7, Mto1, Gm17324, Slc17a5, Cyb5r4, Zfp949, Bcl2a1d, Gm37560, Plscr1, ENSMUSG00000062933, Esyt3, Mras, Dbr1, Ppp2r3a, Nudt16, Atp2c1, Ppm1m, Hyal3, Naa80, Mon1a, Inka1, Usp4, Arih2, Shisa5, Ccdc51,
Tma7, Elp6, Lrrfip2, Bcl2a1c, Gm31410, Gm49427, Slc25a38, Gm47097, Gm47134, Gm2774, Ccr3, Gripap1, 1810030O07Rik, Ddx3x, Gpr82, Elf4, Enox2, F9, Vma21, Arhgap4, Ikbkg, G6pdx, Msn, Ogt, Jpx,
Ftx, Cysltr1, Rpl36a, Acsl4, Gm8199, Sh3kbp1
